hypoosmotic stress resistance: decreased
Candida albicans SC5314, Candida Genome Database phenotype annotations

The level of resistance to low osmolarity.

Genes whose perturbation gives this phenotype (7):
- SOG2 (Sog2p): null, homozygous diploid, classical genetics, cells lyse in liquid YPD PMID:18843050
- CAS4 (Cas4p): null, homozygous diploid, classical genetics, cells lyse in liquid YPD PMID:18843050
- CBK1 (serine/threonine protein kinase): null, homozygous diploid, classical genetics, cells lyse in liquid YPD PMID:18843050
- CHS1 (chitin synthase): repressible, heterozygous diploid, classical genetics, cells lyse PMID:11251855
- MOB2 (Mob2p): null, homozygous diploid, classical genetics, cells lyse in liquid YPD PMID:18843050
- KIC1 (putative serine/threonine protein kinase): null, homozygous diploid, classical genetics, cells lyse in liquid YPD PMID:18843050
- HYM1 (Hym1p): null, homozygous diploid, classical genetics, cells lyse in liquid YPD PMID:18843050
